Gene set: Proteins Involved in Usher Syndromes
Species: Homo sapiens
Database: Enrichr library Elsevier Pathway Collection
Set type: genes taking part in a curated pathway
Resource: http://www.transgene.ru/disease-pathways/

Genes (11):
MYO7A, USH2A, ADGRV1, CDH23, WHRN, CIB2, PDZD7, PCDH15, CLRN1, USH1G, USH1C
